GO term: morphogenesis of a branching epithelium
Species: Caenorhabditis elegans
Database: Gene Ontology annotations
Description: The process in which the anatomical structures of a branched epithelium are generated and organized.
Identifier: GO:0061138
Parent terms: is a morphogenesis of a branching structure; is a morphogenesis of an epithelium
Child terms with annotated genes: branching morphogenesis of an epithelial tube (1)
Aspect: biological process
Evidence codes: IEA electronic annotation

Genes annotated directly (1):
- C39F7.5 (BACK domain-containing protein): involved in, IEA

Further genes annotated to more specific terms (1):
- vha-16 (V-type proton ATPase subunit)
